histone H3K79 trimethyltransferase activity
Bos taurus, Gene Ontology annotations

Catalysis of the reaction: L-lysyl79-[histone H3] + 3 S-adenosyl-L-methionine = 3 H+ + N6,N6,N6-trimethyl-L-lysyl79-[histone H3] + 3 S-adenosyl-L-homocysteine. This reaction is the successive addition of up to three methyl group to the lysine residue at position 79 of the histone H3 protein, producing H3K79me3.

Identifier: GO:0140956
Synonyms: histone H3K79 trimethylase activity; histone lysine N-trimethyltransferase activity (H3-K79 specific); histone trimethylase activity (H3-K79 specific); histone trimethyltransferase activity (H3-K79 specific); histone-H3K79 trimethyltransferase activity
Parent terms: is a histone H3K79 methyltransferase activity
Aspect: molecular function
Evidence codes: IEA electronic annotation

Genes annotated directly (1):
- DOT1L (DOT1 like histone lysine methyltransferase): enables, IEA
